Organism: Homo sapiens
Source: Enrichr library PFOCR Pathways 2023
Set type: genes read from a pathway figure of a published paper
Resource: https://pfocr.wikipathways.org/

Genes (9):
APC, TGFBR2, KRAS, SMAD4, TP53, CTNNB1, BRAF, PTEN, PIK3CA

Gene list: PMC5374322 F1
Study: PMC5374322
